# Aplasia of the olfactory bulb

Organism: Homo sapiens
Source: Human Phenotype Ontology gene annotations

Lack of formation (congenital absence) of the olfactory bulb.

Genes with this phenotype in their diseases (15):
- CILK1 (ciliogenesis associated kinase 1): endocrine-cerebro-osteodysplasia syndrome (OMIM:612651, 1/6)
- COL25A1 (collagen type XXV alpha 1 chain): Congenital fibrosis of extraocular muscles (ORPHA:45358, occasional)
- ERBB3 (erb-b2 receptor tyrosine kinase 3): visceral neuropathy, familial, 1, autosomal recessive (OMIM:243180, 3/4)
- FGFR1 (fibroblast growth factor receptor 1): hypogonadotropic hypogonadism 2 with or without anosmia (OMIM:147950, 1/4)
- KIAA0586 (KIAA0586): short-rib thoracic dysplasia 14 with polydactyly (OMIM:616546, 1/8)
- KIF21A (kinesin family member 21A): Congenital fibrosis of extraocular muscles (ORPHA:45358, occasional)
- PHOX2A (paired like homeobox 2A): Congenital fibrosis of extraocular muscles (ORPHA:45358, occasional)
- PROK2 (prokineticin 2): hypogonadotropic hypogonadism 4 with or without anosmia (OMIM:610628, 1/1)
- PROKR2 (prokineticin receptor 2): hypogonadotropic hypogonadism 3 with or without anosmia (OMIM:244200, 4/6)
- SEMA3A (semaphorin 3A): hypogonadotropic hypogonadism 16 with or without anosmia (OMIM:614897, 1/3)
- TUBA1A (tubulin alpha 1a): Congenital fibrosis of extraocular muscles (ORPHA:45358, occasional)
- TUBB2B (tubulin beta 2B class IIb): Congenital fibrosis of extraocular muscles (ORPHA:45358, occasional)
- TUBB3 (tubulin beta 3 class III): Congenital fibrosis of extraocular muscles (ORPHA:45358, occasional)
- UBR5 (ubiquitin protein ligase E3 component n-recognin 5): neurodevelopmental disorder with speech delay and behavioral abnormalities (OMIM:621372, 2/2)
- ZSWIM6 (zinc finger SWIM-type containing 6): acromelic frontonasal dysostosis (OMIM:603671, 2/2)

Identifier: HP:0032466
Synonyms: Aplastic olfactory bulb; Olfactory bulb aplasia
Parent terms: is a Abnormal morphology of the olfactory bulb
